microRNA set: cornified envelope assembly (GO:1903575)
Species: Mus musculus
Database: miEAA, GO Annotations indirect mature

microRNAs (14):
mmu-miR-124-3p, mmu-miR-149-5p, mmu-miR-155-5p, mmu-miR-17-5p, mmu-miR-181a-5p, mmu-miR-24-3p, mmu-miR-340-5p, mmu-miR-384-3p, mmu-miR-466d-5p, mmu-miR-466i-5p, mmu-miR-466k, mmu-miR-466l-5p, mmu-miR-5132-5p, mmu-miR-877-5p
